Organism: Bos taurus
Source: Gene Ontology annotations
Aspect: biological process
Evidence codes: IBA biological aspect of ancestor; IEA electronic annotation; ISS sequence or structural similarity

Genes annotated directly (3):
- F2RL1 (F2R like trypsin receptor 1): involved in, IEA; ISS
- ITGA7 (integrin subunit alpha 7): involved in, IBA
- ITGA3 (integrin subunit alpha 3): involved in, IBA

Genes annotated directly: involved in, IEA (7):
ADD2, FOXJ1, ICAM1, ICAM3, ITGB7, MSN, SELL

Further genes annotated to more specific terms (91):
JAM2 PIKFYVE ITGB2 FUT4 SCG2 CXCL3 CCL4 JAML CCL5 FLT1 SYK F11R PF4 SBDS SELP IRAK4 PECAM1 SLC12A2 DPEP1 ITGA4 CCL27 EDNRB GRO1 JAGN1 S1PR1
EPS8 MSMP GCNT1 CXCL11 WNK1 CCL21 FUT7 TBX21 CXCL16 GPR25 PIK3CA WDR1 TNFSF11 GPR15LG LOC504773 CCL3 IL17RC SELE P80343 PPIA GNAI1 TRPM2 FER CXADR CCL2
HMGB1 CXCL8 UMOD CXCL2 CCL8 CXCL5 TREM1 ITGAL PPBP PTN EMP2 TRPM4 S100A8 CXCL17 EDN2 PPIB PTPRO CCL26 CCR6 IL17A SRP54 ANXA1 S100A9 ALOX5 CX3CR1
CHGA PRTN3 LOC112442293 PODXL2 CXCL10 GP2 CXCL9 CD99 CXCR1 CCL11 CXCL13 GPR15 CCL20 CYP7B1 GPR183 GATA3

GO term: leukocyte migration
The movement of a leukocyte within or between different tissues and organs of the body.
Identifier: GO:0050900
Synonyms: immune cell migration; immune cell trafficking; leucocyte migration; leucocyte trafficking; leukocyte trafficking
Parent terms: is a immune system process; is a cell migration
Child terms with annotated genes: leukocyte migration involved in inflammatory response (5); leukocyte chemotaxis (61); cellular extravasation (17); diapedesis (2); mononuclear cell migration (41); myeloid leukocyte migration (57)
